Disease: myeloid sarcoma
Species: Caenorhabditis elegans
Database: Alliance of Genome Resources disease annotations
Description: An extramedullary tumor of immature MYELOID CELLS or MYELOBLASTS. Granulocytic sarcoma usually occurs with or follows the onset of ACUTE MYELOID LEUKEMIA.
Identifier: DOID:8683
Synonyms: Chloroma; chloromas; Extramedullary Myeloid Cell Tumor; extramedullary myeloid tumor; Granulocytic Sarcoma; Granulocytic Sarcomas
Parent terms: is a sarcoma; is a hematologic cancer; is a myeloid leukemia
Evidence codes: IEA electronic annotation

Associated genes (2):
- let-60 (Ras protein let-60): implicated via orthology, IEA based on KRAS (Hsa)
- ver-1 (Protein ver-1): implicated via orthology, IEA based on PDGFRA (Hsa)
